Gene list: prg4
Organism: Homo sapiens
Source: Harmonizome dataset GeneRIF Biological Term Annotations
Set type: biological term
Association: gene-biological term associations from literature-supported statements describing functions of genes
Measurement: association by literature curation
proteoglycan 4. The protein encoded by this gene is a large proteoglycan that is synthesized by chondrocytes located at the surface of articular cartilage and by some synovial lining cells. This protein contains both chondroitin sulfate and keratan sulfate glycosaminoglycans. It functions as a boundary lubricant at the cartilage surface and contributes to the elastic absorption and energy dissipation of synovial fluid. Mutations in this gene result in camptodactyly-arthropathy-coxa vara-pericarditis syndrome. Alternative splicing results in multiple transcript variants. [provided by RefSeq, Dec 2014] (NCBI Entrez Gene Database, 10216)

Genes (3):
PRG4, PTH, TGFB1
